GO term: histone methyltransferase complex
Species: Drosophila melanogaster
Database: Gene Ontology annotations
Description: A multimeric complex that is able to catalyze the addition of methyl groups to histone proteins.
Identifier: GO:0035097
Parent terms: is a methyltransferase complex; is a nuclear protein-containing complex; part of nucleoplasm
Child terms with annotated genes: ESC/E(Z) complex (10); MLL1/2 complex (10); MLL3/4 complex (12); Set1C/COMPASS complex (16)
Aspect: cellular component
Evidence codes: IBA biological aspect of ancestor; IDA direct assay; IEA electronic annotation; IPI physical interaction

Genes annotated directly (13):
- wds (will die slowly): part of, IEA
- Hcf (Host cell factor): part of, IBA
- Caf1-55 (Chromatin assembly factor 1, p55 subunit): part of, IDA PMID:16055700; IPI with ash1, MRG15 PMID:29158494
- E(z) (Enhancer of zeste): part of, IDA PMID:16055700
- esc (extra sexcombs): part of, IDA PMID:16055700
- trx (trithorax): part of, IDA PMID:12408863; IDA PMID:14979030; IPI PMID:14979030; IEA; 1 more
- Art4 (Arginine methyltransferase 4): part of, IDA PMID:14976192
- Sbf (SET domain binding factor): part of, IDA PMID:14979030; IPI PMID:14979030
- Wdr82 (WD repeat domain 82): part of, IDA PMID:21875999
- ash1 (absent, small, or homeotic discs 1): part of, IPI with MRG15, Caf1-55 PMID:29158494
- MRG15 (MORF-related gene 15): part of, IPI with ash1, Caf1-55 PMID:29158494
- nej (nejire): part of, IDA PMID:14979030; IPI PMID:14979030
- Su(z)12 (Su(z)12): part of, IDA PMID:16055700

Further genes annotated to more specific terms (28):
ash2 BOD1 Cfp1 CG10931 CG12885 CG1575 CG17440 CG3347 CG33695 CG3515 corto Dpy-30L1 Dpy-30L2 escl HDAC1 Jarid2 jing Lpt Mnn1 Ncoa6 Pa1 Pcl Ptip Rbbp5 Rcd5
Set1 trr Utx
